Organism: Homo sapiens
Source: miEAA, NPInter precursor

microRNAs (5):
hsa-mir-122 hsa-mir-191 hsa-mir-210 hsa-mir-320a hsa-mir-421

microRNA set: CAMK2D
